Congenital Hemihypertrophy
Homo sapiens, Harmonizome dataset DisGeNET Gene-Disease Associations

Link: https://www.disgenet.org/browser/0/1/0/C0332890
Set type: disease
Association: gene-disease associations curated from genetic association studies
Measurement: genetic association by data aggregation from genome-wide association and other genetic association studies

Genes (19):
ABCC8 AFP AKT1 AKT2 CDKN1C FOXF1 GNAQ HRAS IGF2 KCNQ1 KRAS NRAS PIK3CA PITX2 PTEN RNF125 SMPD1 VHL WT1
